GO0001558 regulation of cell growth
Homo sapiens, miEAA, miRWalk GO mature

microRNAs (69):
- hsa-miR-429
- hsa-miR-455-3p
- hsa-miR-93-5p
- hsa-miR-335-5p
- hsa-miR-141-3p
- hsa-miR-155-5p
- hsa-miR-205-5p
- hsa-miR-134-5p
- hsa-miR-99b-3p
- hsa-miR-186-5p
- hsa-miR-877-3p
- hsa-miR-130b-3p
- hsa-miR-320a-3p
- hsa-miR-20a-5p
- hsa-miR-7-5p
- hsa-miR-375-3p
- hsa-miR-125b-5p
- hsa-miR-194-5p
- hsa-miR-24-3p
- hsa-miR-33a-5p
- hsa-miR-615-3p
- hsa-let-7a-5p
- hsa-miR-128-3p
- hsa-miR-200c-3p
- hsa-miR-19b-3p
- hsa-miR-148b-3p
- hsa-miR-145-5p
- hsa-miR-100-5p
- hsa-miR-124-3p
- hsa-miR-200b-3p
- hsa-miR-215-5p
- hsa-miR-192-5p
- hsa-miR-187-3p
- hsa-miR-92b-3p
- hsa-miR-598-3p
- hsa-miR-30a-3p
- hsa-miR-744-5p
- hsa-miR-423-5p
- hsa-miR-200a-3p
- hsa-miR-26b-5p
- hsa-miR-652-3p
- hsa-miR-1-3p
- hsa-miR-1229-3p
- hsa-miR-142-3p
- hsa-miR-19a-3p
- hsa-miR-126-3p
- hsa-miR-210-3p
- hsa-miR-93-3p
- hsa-miR-16-5p
- hsa-miR-324-3p
- hsa-miR-26a-5p
- hsa-miR-193b-3p
- hsa-miR-18a-5p
- hsa-miR-331-3p
- hsa-miR-484
- hsa-miR-18a-3p
- hsa-miR-20b-5p
- hsa-let-7f-5p
- hsa-miR-769-5p
- hsa-miR-802
- hsa-miR-449a
- hsa-miR-17-5p
- hsa-miR-149-5p
- hsa-miR-505-3p
- hsa-miR-106b-5p
- hsa-let-7b-5p
- hsa-miR-140-5p
- hsa-miR-340-5p
- hsa-miR-92a-3p
